Organism: Danio rerio
Source: Gene Ontology annotations
Aspect: biological process
Evidence codes: IBA biological aspect of ancestor

Genes annotated directly (1):
- hist2h2l (histone 2, H2, like): involved in, IBA

GO term: innate immune response in mucosa
Any process of the innate immune response that takes place in the mucosal tissues.
Identifier: GO:0002227
Parent terms: is a mucosal immune response; is a innate immune response
